Structure: hindbrain (part 3 of 6)
Species: Danio rerio
Database: Alliance of Genome Resources curated wild-type expression
Description: The most posterior of the three principal regions of the brain. In mammals and birds the hindbrain is divided into a rostral metencephalon and a caudal myelencephalon. In zebrafish, with the exception of the cerebellum, the ventral remainder of the metencephalon can be separated only arbitrarily from the more caudal myelencephalic portion of the medulla oblongata and thus these are not distinguished here. From Neuroanatomy of the Zebrafish Brain.
Identifier: ZFA:0000029
Synonyms: rhombencephalon
Parent terms: is a anatomical entity; is a multi-tissue structure; part of brain
Child terms with annotated genes: cerebellum (726); fourth ventricle (44); medulla oblongata (344); rhombomere (526); floor plate rhombomere region (15); rhombic lip (20); hindbrain nucleus (203); hindbrain commissure (1); hindbrain interneuron (12); cerebellar plate (16)
Aspect: zebrafish anatomy
Further genes annotated only to more specific terms: 453

Genes expressed here, continued:
- glrbb: (Larval:Day 5, RNA in situ) PMID:30323738; (Hatching:Long-pec, RNA in situ) PMID:30323738; 2 more
- glula: (Hatching:Long-pec, RNA in situ); (Larval:Protruding-mouth, RNA in situ) PMID:30995231; 3 more
- glulb: (Pharyngula:Prim-5, RNA in situ)
- gmfb: (Pharyngula:Prim-5, RNA in situ) PMID:23333559
- gmnn: (Segmentation:20-25 somites, RNA in situ); (Pharyngula:High-pec, RNA in situ); 5 more
- gnai2b: (Pharyngula:Prim-25, RNA in situ); (Hatching:Long-pec, RNA in situ); 2 more
- gnao1b: (Segmentation:26+ somites, RNA in situ); (Pharyngula:Prim-5, RNA in situ); 3 more
- gnav1: (Pharyngula:Prim-5, RNA in situ) PMID:38727814
- gnb3a: (Hatching:Long-pec, RNA in situ); (Pharyngula:High-pec, RNA in situ)
- gne: (Pharyngula:Prim-5, RNA in situ) PMID:24488768
- gpc1a (glypican 1a): (Pharyngula:Prim-5, RNA in situ) PMID:24244720; (Segmentation:20-25 somites, RNA in situ) PMID:24244720
- gpc1b: (Pharyngula:Prim-15, RNA in situ); (Pharyngula:Prim-25, RNA in situ)
- gpc6a: (Pharyngula:Prim-5, RNA in situ) PMID:24244720
- gpd1b (glycerol-3-phosphate dehydrogenase 1b): (Pharyngula:High-pec, RNA in situ); (Larval:Day 5, RNA in situ); 1 more
- gper1: (Pharyngula:Prim-5, RNA in situ) PMID:23583372
- gpia: (Segmentation:26+ somites, RNA in situ); (Pharyngula:High-pec, RNA in situ); 7 more
- gpm6aa: (Segmentation:14-19 somites, RNA in situ) PMID:16289898; (Pharyngula:Prim-5, RNA in situ) PMID:16289898
- gpm6ab (glycoprotein M6Ab): (Pharyngula:Prim-5, RNA in situ) PMID:16289898
- gpm6ba: (Pharyngula:Prim-5, RNA in situ) PMID:16289898
- gpm6bb: (Pharyngula:Prim-5, RNA in situ) PMID:16289898
- gpr146: (Pharyngula:Prim-15, RNA in situ); (Pharyngula:Prim-25, RNA in situ)
- gpr158a: (Segmentation:26+ somites, RNA in situ); (Hatching:Long-pec, RNA in situ); 5 more
- gpr161b: (Hatching:Long-pec, RNA in situ) PMID:18755178
- gpr22a: (Pharyngula:Prim-5, RNA in situ); (Segmentation:26+ somites, RNA in situ); 1 more
- gpr55a: (Hatching:Long-pec, RNA in situ) PMID:35168237
- gpt2: (Segmentation:14-19 somites, RNA in situ); (Hatching:Long-pec, RNA in situ); 1 more
- gramd1bb: (Hatching:Long-pec, RNA in situ) PMID:26420894
- greb1: (Pharyngula:Prim-15, RNA in situ); (Segmentation:14-19 somites, RNA in situ); 4 more
- greb1l: (Pharyngula:Prim-5, RNA in situ) PMID:16888327
- gria2b: (Pharyngula:Prim-5, RNA in situ) PMID:18224707
- gria3b: (Pharyngula:Prim-5, RNA in situ) PMID:18224707
- gria4b: (Pharyngula:High-pec, RNA in situ); (Segmentation:26+ somites, RNA in situ); 5 more
- grid2: (Hatching:Long-pec, RNA in situ) PMID:17685489; (Larval:Day 5, RNA in situ) PMID:17685489; 1 more
- grid2ipa: (Adult, RNA in situ) PMID:27615194
- grik2: (Adult, RNA in situ) PMID:27615194
- grin1a: (Pharyngula:Prim-5, RNA in situ) PMID:16123982; (Larval:Day 5, RNA in situ) PMID:32245827; 2 more
- grin1b: (Larval:Day 5, RNA in situ) PMID:32245827; (Adult, RT-PCR) PMID:17258920; 1 more
- grin2aa: (Larval:Day 5, RNA in situ) PMID:40664506
- grin2db: (Hatching:Long-pec, RNA in situ) PMID:16123982
- grinaa: (Larval:Day 4, RNA in situ) PMID:31171717
- grk5: (Hatching:Long-pec, RNA in situ) PMID:19801552
- grm1a: (Adult, RNA in situ) PMID:27615194
- grm8a (glutamate metabotropic receptor 8a): (Larval:Protruding-mouth, RNA in situ) PMID:23047810
- grm8b: (Larval:Protruding-mouth, RNA in situ) PMID:23047810
- grna: (Pharyngula:Prim-5, immunohistochemistry) PMID:20946666; (Pharyngula:Prim-5, RNA in situ) PMID:20946666
- grnb: (Pharyngula:Prim-5, RNA in situ) PMID:16277664
- gsna: (Pharyngula:High-pec, RNA in situ); (Segmentation:20-25 somites, RNA in situ); 6 more
- gspt1l: (Pharyngula:Prim-25, RNA in situ) PMID:28285134; (Hatching:Long-pec, RNA in situ) PMID:28285134; 1 more
- gsta.1: (Pharyngula:Prim-15, RNA in situ); (Pharyngula:Prim-25, RNA in situ); 2 more
- gsx1: (Segmentation:14-19 somites, RNA in situ) PMID:36184733; (Larval:Protruding-mouth, RNA in situ) PMID:36184733; 8 more
- gsx2: (Larval:Day 4, RNA in situ) PMID:36184733; (Pharyngula:Prim-15, RNA in situ) PMID:36184733; 6 more
- gtsf1: (Segmentation:14-19 somites, RNA in situ)
- hand2: (Segmentation:26+ somites, RT-PCR) PMID:31464029
- hcrt: (Larval:Day 5, immunohistochemistry) PMID:17182791
- hcrtr2: (Hatching:Long-pec, RNA in situ) PMID:17182791
- hdac1: (Hatching:Long-pec, RNA in situ) PMID:17716875; (Pharyngula:Prim-25, RNA in situ) PMID:15376317
- hdac8: (Pharyngula:Prim-5, RNA in situ) PMID:30239720; (Hatching:Long-pec, RNA in situ) PMID:30239720
- hdlbpb: (Hatching:Long-pec, RNA in situ); (Pharyngula:Prim-25, RNA in situ)
- hells: (Pharyngula:Prim-5, RNA in situ)
- her12: (Pharyngula:Prim-25, RNA in situ) PMID:19553285; (Segmentation:14-19 somites, RNA in situ); 2 more
- her13: (Pharyngula:Prim-5, RNA in situ)
- her2: (Pharyngula:Prim-5, RNA in situ) PMID:29192226; (Pharyngula:Prim-5, RNA in situ); 3 more
- her4.1 (hairy-related 4, tandem duplicate 1): (Pharyngula:Prim-15, RNA in situ) PMID:21262462; (Pharyngula:Prim-15, RNA in situ) PMID:24135485; 8 more
- her4.2: (Segmentation:26+ somites, RNA in situ); (Pharyngula:Prim-15, RNA in situ); 6 more
- her4.5 (hairy-related 4, tandem duplicate 5): (Pharyngula:High-pec, RNA in situ); (Pharyngula:Prim-5, RNA in situ); 6 more
- her8a: (Hatching:Long-pec, RNA in situ); (Pharyngula:High-pec, RNA in situ); 1 more
- hes1: (Pharyngula:Prim-15, RNA in situ) PMID:22595676; (Segmentation:26+ somites, RNA in situ); 16 more
- hes3: (Pharyngula:Prim-25, RNA in situ); (Hatching:Long-pec, RNA in situ); 6 more
- hes4: (Pharyngula:Prim-5, RNA in situ) PMID:21205785; (Pharyngula:Prim-5, RNA in situ) PMID:19705151
- hey1: (Pharyngula:Prim-5, RNA in situ)
- hgfa: (Pharyngula:Prim-15, RNA in situ) PMID:19732764; (Pharyngula:Prim-5, RNA in situ) PMID:19732764
- hgfb: (Pharyngula:Prim-15, RNA in situ) PMID:19732764
- hhip: (Larval:Protruding-mouth, RNA in situ) PMID:19540935
- hivep2a: (Pharyngula:High-pec, RNA in situ); (Hatching:Long-pec, RNA in situ)
- hjurp: (Pharyngula:High-pec, RNA in situ); (Pharyngula:Prim-25, RNA in situ); 2 more
- hk1: (Pharyngula:High-pec, RNA in situ); (Pharyngula:Prim-25, RNA in situ); 6 more
- hlx1: (Pharyngula:Prim-5, RNA in situ) PMID:24380799
- hmgb1a: (Hatching:Long-pec, RNA in situ); (Larval:Protruding-mouth, RNA in situ); 2 more
- hmgb1b: (Pharyngula:Prim-25, RNA in situ); (Hatching:Long-pec, RNA in situ); 1 more
- hmx3a (H6 family homeobox 3a): (Pharyngula:Prim-15, RNA in situ); (Segmentation:26+ somites, RNA in situ); 5 more
- hmx3b: (Pharyngula:Prim-25, RNA in situ) PMID:33077489; (Hatching:Long-pec, RNA in situ) PMID:33077489; 1 more
- hnf1ba: (Segmentation:10-13 somites, RNA in situ) PMID:18945197
- hnrnpa1a: (Larval:Day 4, RNA in situ) PMID:30165106; (Larval:Protruding-mouth, RNA in situ) PMID:30165106
- homer1b: (Pharyngula:Prim-5, RNA in situ); (Pharyngula:Prim-25, RNA in situ); 3 more
- homeza: (Pharyngula:Prim-15, RNA in situ); (Pharyngula:Prim-25, RNA in situ); 1 more
- hoxa13a: (Pharyngula:Prim-5, RNA in situ) PMID:21971947
- hoxa1a: (Hatching:Long-pec, RNA in situ); (Pharyngula:Prim-25, RNA in situ); 11 more
- hoxa2b (homeobox A2b): (Pharyngula:Prim-5, RNA in situ); (Pharyngula:Prim-5, RNA in situ) PMID:17634100; 9 more
- hoxa3a: (Segmentation:20-25 somites, RNA in situ); (Pharyngula:Prim-25, RNA in situ); 9 more
- hoxa4a (homeobox A4a): (Pharyngula:Prim-15, RNA in situ) PMID:9425135; (Pharyngula:Prim-5, RNA in situ) PMID:42201244; 2 more
- hoxa9a: (Pharyngula:Prim-5, RNA in situ) PMID:21971947
- hoxb1a: (Pharyngula:Prim-5, RNA in situ) PMID:18167555; (Segmentation:14-19 somites, RNA in situ) PMID:23937294; 1 more
- hoxb1b: (Pharyngula:Prim-15, RNA in situ); (Pharyngula:Prim-5, RNA in situ) PMID:36941270; 4 more
- hoxb2a (homeobox B2a): (Segmentation:14-19 somites, RNA in situ); (Segmentation:20-25 somites, RNA in situ); 7 more
- hoxb3a: (Pharyngula:Prim-5, RNA in situ) PMID:16860306; (Pharyngula:Prim-5, RNA in situ) PMID:18167555; 8 more
- hoxb4a: (Pharyngula:Prim-25, RNA in situ); (Pharyngula:High-pec, RNA in situ); 21 more
- hoxb5a: (Pharyngula:Prim-5, RNA in situ) PMID:18167555
- hoxb8a (homeobox B8a): (Segmentation:20-25 somites, RNA in situ) PMID:17507415
- hoxd3a (homeobox D3a): (Segmentation:26+ somites, RNA in situ); (Segmentation:20-25 somites, RNA in situ) PMID:9425135; 8 more
- hoxd4a (homeobox D4a): (Pharyngula:Prim-5, RNA in situ) PMID:23554940; (Larval:Day 5, RNA in situ) PMID:18627100; 2 more
- hpca: (Adult, RNA in situ) PMID:27615194; (Segmentation:26+ somites, RNA in situ); 2 more
- hrasa: (Pharyngula:Prim-5, RNA in situ); (Segmentation:26+ somites, RNA in situ); 3 more
- hs2st1a: (Segmentation:14-19 somites, RNA in situ) PMID:17195182
- hs3st3b1a: (Pharyngula:Prim-5, RNA in situ) PMID:17075882; (Pharyngula:Prim-25, RNA in situ) PMID:17075882
- hs3st3b1b: (Pharyngula:High-pec, RNA in situ) PMID:17075882; (Hatching:Long-pec, RNA in situ) PMID:17075882; 1 more
- hs3st3l: (Segmentation:14-19 somites, RNA in situ) PMID:17075882; (Segmentation:10-13 somites, RNA in situ) PMID:17075882
- hs3st4: (Pharyngula:Prim-5, RNA in situ) PMID:17075882; (Pharyngula:Prim-25, RNA in situ) PMID:17075882
- hs6st1a: (Hatching:Long-pec, RNA in situ); (Pharyngula:High-pec, RNA in situ); 2 more
- hs6st1b: (Segmentation:14-19 somites, RNA in situ) PMID:17075883; (Pharyngula:Prim-5, RNA in situ) PMID:17075883
- hs6st2: (Pharyngula:Prim-5, RNA in situ) PMID:17075883; (Segmentation:14-19 somites, RNA in situ) PMID:17075883; 1 more
- hs6st3b: (Pharyngula:High-pec, RNA in situ); (Pharyngula:Prim-15, RNA in situ); 4 more
- hsf1: (Hatching:Pec-fin, RNA in situ) PMID:16938384; (Pharyngula:Prim-25, RNA in situ) PMID:16938384
- hsf2: (Pharyngula:Prim-25, RNA in situ) PMID:16938384; (Hatching:Pec-fin, RNA in situ) PMID:16938384
- hsp90aa1.2: (Pharyngula:Prim-25, RNA in situ); (Pharyngula:Prim-15, RNA in situ)
- hspa4l (heat shock protein family A (Hsp70) member 4 like): (Pharyngula:Prim-25, RNA in situ); (Pharyngula:Prim-5, RNA in situ); 2 more
- hspb1: (Pharyngula:Prim-25, RNA in situ) PMID:18161059; (Pharyngula:Prim-15, RNA in situ) PMID:18161059; 2 more
- hspb8: (Pharyngula:Prim-25, RNA in situ) PMID:18161059; (Pharyngula:High-pec, RNA in situ) PMID:18161059; 2 more
- hspb9l: (Pharyngula:High-pec, RNA in situ) PMID:18161059; (Pharyngula:Prim-5, RNA in situ) PMID:18161059; 2 more
- htr1aa: (Larval:Day 6, RT-PCR) PMID:17761399
- hyou1: (Pharyngula:Prim-5, RNA in situ)
- iars1: (Larval:Day 4, RNA in situ) PMID:34872004; (Larval:Protruding-mouth, RNA in situ) PMID:34872004; 3 more
- icn: (Hatching:Long-pec, RNA-seq) PMID:41650465
- id1: (Pharyngula:Prim-25, RNA in situ); (Segmentation:14-19 somites, RNA in situ); 5 more
- id2a (inhibitor of DNA binding 2a): (Hatching:Long-pec, RNA in situ); (Hatching:Long-pec, RNA in situ) PMID:16252281; 8 more
- id4: (Hatching:Long-pec, RNA in situ); (Segmentation:26+ somites, RNA in situ); 5 more
- id:ibd1072: (Pharyngula:Prim-5, RNA in situ)
- id:ibd3350: (Pharyngula:Prim-5, RNA in situ)
- id:ibd5025 (id:ibd5025): (Pharyngula:Prim-5, RNA in situ)
- id:ibd5038: (Pharyngula:Prim-5, RNA in situ)
- idh1: (Pharyngula:Prim-25, RNA in situ); (Segmentation:26+ somites, RNA in situ); 3 more
- igdcc3: (Segmentation:20-25 somites, RNA in situ); (Pharyngula:Prim-5, RNA in situ); 1 more
- igf2a: (Larval:Protruding-mouth, RNA in situ) PMID:24929032; (Pharyngula:Prim-5, RNA in situ) PMID:24929032
- igf2b: (Pharyngula:Prim-5, RNA in situ) PMID:24929032
- igf2r (insulin like growth factor 2 receptor): (Pharyngula:Prim-5, RNA in situ) PMID:16411117; (Hatching:Long-pec, RNA in situ) PMID:16411117; 2 more
- igfbp3: (Pharyngula:Prim-25, RNA in situ)
- igfbp7: (Pharyngula:Prim-5, RNA in situ); (Segmentation:26+ somites, RNA in situ); 5 more
- igsf21a: (Pharyngula:Prim-25, RNA in situ); (Pharyngula:Prim-15, RNA in situ)
- igsf21b: (Hatching:Pec-fin, immunohistochemistry) PMID:25490391
- igsf9b: (Pharyngula:Prim-25, RNA in situ); (Pharyngula:Prim-15, RNA in situ)
- ihhb: (Larval:Day 6, RNA in situ) PMID:16292774
- ikzf1: (Hatching:Long-pec, RNA in situ); (Pharyngula:High-pec, RNA in situ)
- ikzf5: (Hatching:Long-pec, RNA in situ) PMID:23499657; (Larval:Protruding-mouth, RNA in situ) PMID:23499657
- il17rd (interleukin 17 receptor D): (Pharyngula:High-pec, RNA in situ); (Segmentation:14-19 somites, RNA in situ); 1 more
- im:7137180: (Hatching:Long-pec, RNA in situ); (Pharyngula:High-pec, RNA in situ)
- im:7138733: (Segmentation:14-19 somites, RNA in situ)
- im:7140566: (Segmentation:26+ somites, RNA in situ); (Segmentation:14-19 somites, RNA in situ); 2 more
- im:7142667: (Segmentation:14-19 somites, RNA in situ)
- im:7142834: (Hatching:Long-pec, RNA in situ); (Pharyngula:High-pec, RNA in situ)
- im:7142877: (Segmentation:26+ somites, RNA in situ); (Pharyngula:Prim-5, RNA in situ); 1 more
- im:7145949: (Segmentation:26+ somites, RNA in situ); (Pharyngula:Prim-25, RNA in situ); 6 more
- im:7147630: (Hatching:Long-pec, RNA in situ); (Pharyngula:High-pec, RNA in situ)
- im:7151270: (Pharyngula:Prim-15, RNA in situ); (Pharyngula:High-pec, RNA in situ); 3 more
- im:7151712: (Pharyngula:Prim-15, RNA in situ); (Pharyngula:Prim-25, RNA in situ)
- im:7152348: (Pharyngula:Prim-25, RNA in situ); (Pharyngula:Prim-15, RNA in situ)
- im:7153077: (Pharyngula:Prim-5, RNA in situ); (Pharyngula:Prim-25, RNA in situ); 5 more
- im:7155668: (Pharyngula:Prim-25, RNA in situ); (Pharyngula:Prim-15, RNA in situ)
- im:7157920: (Pharyngula:Prim-15, RNA in situ); (Segmentation:26+ somites, RNA in situ); 5 more
- im:7158479: (Pharyngula:Prim-25, RNA in situ); (Segmentation:26+ somites, RNA in situ); 4 more
- im:7158978: (Pharyngula:Prim-15, RNA in situ); (Pharyngula:Prim-25, RNA in situ)
- im:7159004: (Pharyngula:High-pec, RNA in situ); (Hatching:Long-pec, RNA in situ); 2 more
- im:7159184: (Pharyngula:Prim-5, RNA in situ); (Segmentation:26+ somites, RNA in situ); 1 more
- im:7159260: (Pharyngula:Prim-15, RNA in situ); (Hatching:Long-pec, RNA in situ); 6 more
- im:7159451: (Pharyngula:Prim-25, RNA in situ); (Pharyngula:Prim-15, RNA in situ)
- im:7159538: (Pharyngula:High-pec, RNA in situ); (Pharyngula:Prim-15, RNA in situ); 5 more
- im:7160065: (Pharyngula:Prim-15, RNA in situ); (Pharyngula:Prim-25, RNA in situ)
- im:7160421: (Pharyngula:High-pec, RNA in situ); (Pharyngula:Prim-15, RNA in situ); 2 more
- im:7160566: (Hatching:Long-pec, RNA in situ); (Pharyngula:High-pec, RNA in situ)
- impdh1b: (Pharyngula:Prim-5, RNA in situ)
- inka1a: (Pharyngula:Prim-25, RNA in situ); (Pharyngula:Prim-15, RNA in situ)
- insm1a: (Pharyngula:Prim-5, RNA in situ) PMID:16487754; (Segmentation:10-13 somites, RNA in situ) PMID:16487754; 4 more
- insm1b: (Segmentation:10-13 somites, RNA in situ) PMID:16487754; (Segmentation:14-19 somites, RNA in situ) PMID:16487754; 3 more
- ip6k2a: (Segmentation:10-13 somites, RNA in situ) PMID:20980661
- iqce: (Hatching:Long-pec, RNA in situ) PMID:31549751
- irs1: (Pharyngula:Prim-5, RNA in situ) PMID:29390112
- irx1a: (Pharyngula:Prim-25, RNA in situ) PMID:17685478; (Pharyngula:Prim-25, RNA in situ) PMID:21556064; 8 more
- irx1b: (Segmentation:20-25 somites, RNA in situ) PMID:16611693; (Segmentation:20-25 somites, RNA in situ) PMID:16217788; 4 more
- irx2a: (Pharyngula:High-pec, RNA in situ) PMID:21556064; (Pharyngula:High-pec, RNA in situ); 13 more
- irx3a: (Pharyngula:High-pec, RNA in situ); (Pharyngula:High-pec, RNA in situ) PMID:21556064; 18 more
- irx3b: (Pharyngula:Prim-5, RNA in situ) PMID:16217788; (Hatching:Long-pec, RNA in situ) PMID:16217788
- irx4a: (Segmentation:20-25 somites, RNA in situ); (Pharyngula:Prim-5, RNA in situ); 12 more
- irx4b: (Segmentation:20-25 somites, RNA in situ) PMID:16217788; (Segmentation:14-19 somites, RNA in situ) PMID:16217788; 1 more
- irx5a (iroquois homeobox 5a): (Pharyngula:Prim-25, RNA in situ) PMID:21556064; (Pharyngula:Prim-25, RNA in situ); 14 more
- irx5b: (Hatching:Long-pec, RNA in situ) PMID:16217788
- irx6a: (Pharyngula:Prim-5, RNA in situ) PMID:21556064; (Hatching:Long-pec, RNA in situ) PMID:21556064; 7 more
- irx7: (Segmentation:10-13 somites, RNA in situ) PMID:16217788
- isl1a (ISL LIM homeobox 1a): (Segmentation:14-19 somites, RNA in situ); (Pharyngula:Prim-25, RNA in situ) PMID:31043432; 15 more
- isl2b: (Pharyngula:Prim-15, RNA in situ); (Hatching:Long-pec, RNA in situ); 6 more
- islr2: (Pharyngula:Prim-5, RNA in situ) PMID:19765300; (Pharyngula:Prim-15, RNA in situ) PMID:19765300
- itpr1b: (Adult, RNA in situ) PMID:27615194
- ivns1abpb: (Pharyngula:Prim-5, RNA in situ) PMID:38850245
- jag1a: (Pharyngula:High-pec, RNA in situ); (Segmentation:14-19 somites, RNA in situ); 6 more
- jag2b: (Pharyngula:Prim-5, RNA in situ); (Segmentation:20-25 somites, RNA in situ); 6 more
- jam3b: (Pharyngula:Prim-5, RNA in situ) PMID:22815827; (Segmentation:10-13 somites, RNA in situ) PMID:22815827
- kank1b: (Pharyngula:Prim-5, RNA in situ) PMID:27292017; (Hatching:Long-pec, RNA in situ) PMID:27292017
- kank2: (Hatching:Long-pec, RNA in situ) PMID:27292017
- kank4: (Segmentation:14-19 somites, RNA in situ) PMID:27292017
- kat2b: (Hatching:Long-pec, RNA in situ) PMID:30424580
- katnb1: (Larval:Protruding-mouth, RNA in situ) PMID:25521378
- kcna1a: (Hatching:Long-pec, RNA in situ) PMID:23384568
- kcnb1: (Larval:Day 6, immunohistochemistry) PMID:40332468
- kcnh1a: (Pharyngula:Prim-5, RNA in situ) PMID:22927438; (Segmentation:20-25 somites, RNA in situ) PMID:22927438
- kcnh1b: (Segmentation:20-25 somites, RNA in situ) PMID:22927438
- kcnip1b: (Hatching:Long-pec, RNA in situ); (Pharyngula:High-pec, RNA in situ)
- kcnip3b: (Segmentation:26+ somites, RNA in situ); (Pharyngula:Prim-5, RNA in situ); 3 more
- kcnj10a: (Larval:Day 5, RNA in situ) PMID:23471908; (Hatching:Long-pec, RNA in situ) PMID:23471908
- kcnj10b: (Larval:Day 5, RNA in situ) PMID:23471908; (Larval:Protruding-mouth, RNA in situ) PMID:23471908; 1 more
- kcnj11l: (Pharyngula:High-pec, RNA in situ) PMID:16317080
- kcnj12b: (Larval:Protruding-mouth, RNA in situ) PMID:34558132
- kcnj15: (Hatching:Long-pec, RNA in situ) PMID:34558132
- kcnj21: (Larval:Protruding-mouth, RNA in situ) PMID:34558132
- kcnj3a: (Hatching:Long-pec, RNA in situ) PMID:34558132
- kcnj3b: (Hatching:Long-pec, RNA in situ) PMID:34558132
- kcnma1a (potassium calcium-activated channel subfamily M alpha 1a): (Hatching:Long-pec, RNA in situ) PMID:33728688
- kcnn1a: (Hatching:Long-pec, RNA in situ) PMID:33728688; (Larval:Protruding-mouth, RNA in situ) PMID:33728688
- kcnn2: (Pharyngula:Prim-5, RNA in situ) PMID:33728688; (Hatching:Long-pec, RNA in situ) PMID:33728688
- kcnn3: (Larval:Protruding-mouth, RNA in situ) PMID:33728688
- kcnt1b: (Pharyngula:Prim-5, RNA in situ) PMID:33728688
- kcnt2b: (Larval:Protruding-mouth, RNA in situ) PMID:33728688
- kctd13 (potassium channel tetramerization domain containing 13): (Hatching:Long-pec, RNA in situ) PMID:22596160; (Larval:Day 4, RNA in situ) PMID:22596160; 3 more
- kctd15a: (Hatching:Long-pec, RNA in situ); (Hatching:Long-pec, RNA in situ) PMID:22348293; 11 more
- kctd4: (Hatching:Long-pec, RNA in situ) PMID:19166982
- kdm5bb (lysine demethylase 5Bb): (Pharyngula:Prim-5, RNA in situ); (Segmentation:26+ somites, RNA in situ); 1 more
- kdm7aa: (Hatching:Long-pec, RNA in situ) PMID:20194436
- kdm7ab: (Hatching:Long-pec, RNA in situ) PMID:20194436
- kdrl: (Pharyngula:Prim-25, RNA in situ) PMID:29757409; (Pharyngula:Prim-25, RNA in situ) PMID:31043432; 5 more
- kera: (Hatching:Long-pec, RNA in situ) PMID:17965408
- khdrbs1a: (Hatching:Long-pec, RNA in situ); (Larval:Day 5, RNA in situ); 3 more
- khdrbs1b: (Pharyngula:High-pec, RNA in situ); (Pharyngula:Prim-5, RNA in situ); 5 more
- khdrbs3: (Pharyngula:Prim-5, RNA in situ) PMID:29354154; (Larval:Protruding-mouth, RNA in situ) PMID:29354154
- kiaa0513: (Pharyngula:Prim-25, RNA in situ); (Pharyngula:Prim-15, RNA in situ)
- kidins220b: (Segmentation:14-19 somites, RNA in situ) PMID:22609016
- kif15: (Segmentation:14-19 somites, RNA in situ) PMID:25250533; (Pharyngula:Prim-5, RNA in situ) PMID:25250533; 3 more
- kif20bb: (Hatching:Long-pec, RNA in situ); (Pharyngula:Prim-15, RNA in situ); 2 more
- kif2a: (Hatching:Long-pec, RNA in situ) PMID:34404749; (Larval:Day 5, RNA in situ) PMID:34404749
- kif5aa: (Pharyngula:Prim-5, RNA in situ) PMID:23684767
- kif5ab: (Pharyngula:Prim-5, RNA in situ) PMID:23684767
- kif5c: (Pharyngula:Prim-5, RNA in situ) PMID:23684767
- kifbp: (Hatching:Long-pec, RNA in situ) PMID:20621975
- kirrel2: (Segmentation:10-13 somites, RNA in situ) PMID:17529975; (Hatching:Long-pec, RNA in situ); 10 more
- kiss1: (Adult, RT-PCR) PMID:18509165
- kiss1ra: (Adult, RT-PCR) PMID:18509165
- kiss1rb: (Adult, RT-PCR) PMID:18509165
- klc4: (Pharyngula:Prim-5, RNA in situ) PMID:36222498
- klf6a: (Hatching:Long-pec, RNA in situ); (Pharyngula:High-pec, RNA in situ); 2 more
- klf7a: (Hatching:Long-pec, RNA in situ) PMID:21061380; (Larval:Protruding-mouth, RNA in situ) PMID:21061380
- klf7b: (Segmentation:14-19 somites, RNA in situ)
- klf8: (Pharyngula:Prim-15, RNA in situ) PMID:25528982; (Pharyngula:Prim-5, RNA in situ) PMID:25528982
- klf9: (Larval:Day 6, RNA in situ) PMID:25255244
- kmt2a: (Pharyngula:Prim-5, RNA in situ) PMID:25284327
- l1cama: (Hatching:Long-pec, RNA in situ); (Pharyngula:Prim-25, RNA in situ); 5 more
- l1camb: (Pharyngula:Prim-15, RNA in situ) PMID:21073867
- lama5: (Pharyngula:Prim-25, RNA in situ); (Pharyngula:High-pec, RNA in situ); 3 more
- large1: (Pharyngula:Prim-15, RNA in situ) PMID:18632251
- lat: (Larval:Day 5, RNA in situ) PMID:28965845; (Larval:Day 4, RNA in situ) PMID:28965845
- lbr: (Pharyngula:Prim-15, RNA in situ); (Pharyngula:High-pec, RNA in situ); 2 more
- lbx1a (ladybird homeobox 1a): (Larval:Day 5, RNA in situ) PMID:41822750; (Larval:Protruding-mouth, RNA in situ) PMID:22077099; 4 more
- lbx1b: (Pharyngula:Prim-25, RNA in situ); (Pharyngula:Prim-5, RNA in situ); 11 more
- lbx2: (Hatching:Long-pec, RNA in situ) PMID:22077099; (Hatching:Long-pec, RNA in situ) PMID:19216761; 1 more
- ldha: (Hatching:Long-pec, RNA in situ); (Segmentation:26+ somites, RNA in situ); 5 more
- ldlra (low density lipoprotein receptor a): (Adult, RNA in situ) PMID:39551948
- ldlrap1a: (Segmentation:20-25 somites, RNA in situ); (Pharyngula:Prim-5, RNA in situ); 3 more
- ldlrb: (Adult, RNA in situ) PMID:39551948
- lemd1: (Hatching:Long-pec, RNA in situ); (Pharyngula:High-pec, RNA in situ)
- lepr (leptin receptor): (Larval:Day 5, RNA in situ) PMID:19941865
- lfng: (Pharyngula:Prim-5, RNA in situ) PMID:19553285; (Pharyngula:Prim-15, RNA in situ) PMID:19553285; 3 more
- lgi1a: (Pharyngula:Prim-5, RNA in situ) PMID:16014869; (Hatching:Long-pec, RNA in situ) PMID:16014869
- lgi3: (Hatching:Long-pec, RNA in situ) PMID:16014869
- lgmn: (Adult, RNA in situ) PMID:24747977
- lhfpl4a: (Larval:Protruding-mouth, RNA in situ) PMID:21742057; (Pharyngula:Prim-5, RNA in situ) PMID:21742057; 1 more
- lhx1a: (Hatching:Long-pec, RNA in situ); (Pharyngula:Prim-15, RNA in situ); 9 more
- lhx1b: (Segmentation:10-13 somites, RNA in situ) PMID:9264264; (Pharyngula:Prim-5, RNA in situ) PMID:9264264
- lhx2b: (Hatching:Long-pec, RNA in situ) PMID:41592563; (Larval:Protruding-mouth, RNA in situ) PMID:21937870; 5 more
- lhx3: (Segmentation:10-13 somites, immunohistochemistry) PMID:9441677; (Pharyngula:Prim-5, immunohistochemistry) PMID:9441677; 2 more
- lhx5: (Hatching:Long-pec, RNA in situ) PMID:25520628
- lhx9: (Larval:Protruding-mouth, RNA in situ) PMID:33579692; (Larval:Day 4, RNA in situ) PMID:33579692; 7 more
- lima1a: (Hatching:Long-pec, RNA in situ); (Pharyngula:High-pec, RNA in situ); 7 more
- limk1a: (Pharyngula:Prim-15, RNA in situ) PMID:17300993; (Larval:Day 4, RNA in situ) PMID:17300993; 2 more
- limk2 (LIM domain kinase 2): (Hatching:Long-pec, RNA in situ) PMID:17300993; (Larval:Day 4, RNA in situ) PMID:17300993; 2 more
- lin28ab: (Segmentation:20-25 somites, RNA in situ); (Pharyngula:Prim-5, RNA in situ); 5 more
- lin7a (lin-7 cell polarity scaffold A): (Pharyngula:High-pec, RNA in situ); (Hatching:Long-pec, RNA in situ)
- linc-mettl3: (Larval:Protruding-mouth, RNA in situ) PMID:22196729
- lingo1a: (Pharyngula:Prim-5, RNA in situ); (Segmentation:20-25 somites, RNA in situ); 3 more
- lingo1b: (Hatching:Long-pec, RNA in situ) PMID:24466042; (Pharyngula:Prim-5, RNA in situ) PMID:24466042; 6 more
- lingo3a: (Pharyngula:High-pec, RNA in situ); (Hatching:Long-pec, RNA in situ)
- lingo4b: (Adult, RNA in situ) PMID:27615194
- lipg: (Pharyngula:Prim-5, RNA in situ); (Segmentation:26+ somites, RNA in situ); 5 more
- lix1l: (Pharyngula:Prim-5, RNA in situ) PMID:23559552; (Hatching:Long-pec, RNA in situ) PMID:23559552
- lmf2b: (Segmentation:14-19 somites, RNA in situ)
- lmo1: (Pharyngula:Prim-15, RNA in situ); (Segmentation:14-19 somites, RNA in situ); 6 more
- lmo3: (Hatching:Long-pec, RNA in situ); (Segmentation:26+ somites, RNA in situ); 4 more
- lmo4a: (Hatching:Long-pec, RNA in situ); (Pharyngula:High-pec, RNA in situ); 2 more
- lmo4b: (Pharyngula:High-pec, RNA in situ); (Pharyngula:Prim-25, RNA in situ); 5 more
- lmo4la: (Pharyngula:Prim-25, RNA in situ) PMID:14516683; (Pharyngula:High-pec, RNA in situ); 4 more
- lmo7a: (Hatching:Long-pec, RNA in situ) PMID:19035355
- lmx1al: (Hatching:Long-pec, RNA in situ) PMID:23942840; (Larval:Protruding-mouth, RNA in situ) PMID:23942840
- lmx1ba: (Larval:Day 4, RNA in situ) PMID:18053265; (Larval:Protruding-mouth, RNA in situ) PMID:23942840; 8 more
- lmx1bb: (Larval:Day 4, RNA in situ) PMID:18053265; (Pharyngula:Prim-15, RNA in situ) PMID:17685478; 8 more
- lnc.tie1: (Pharyngula:Prim-5, RNA in situ) PMID:29724820
- LOC101883808: (Segmentation:14-19 somites, RNA in situ) PMID:33820883; (Pharyngula:Prim-5, RNA in situ) PMID:33820883
- loxl2b: (Pharyngula:High-pec, RNA in situ); (Hatching:Long-pec, RNA in situ)
- lpla: (Segmentation:26+ somites, RNA in situ); (Pharyngula:Prim-5, RNA in situ); 1 more
- lratb.1: (Segmentation:14-19 somites, RNA in situ) PMID:17098734; (Segmentation:20-25 somites, RNA in situ); 7 more
- lratd1 (LRAT domain containing 1): (Pharyngula:Prim-15, RNA in situ); (Pharyngula:Prim-25, RNA in situ); 1 more
- lrba: (Hatching:Long-pec, RNA in situ) PMID:29601828; (Pharyngula:Prim-5, RNA in situ) PMID:29601828; 2 more
- lrfn2a: (Pharyngula:Prim-15, RNA in situ); (Segmentation:20-25 somites, RNA in situ); 3 more
- lrfn5a: (Pharyngula:Prim-5, RNA in situ); (Pharyngula:Prim-25, RNA in situ); 5 more
- lrig1: (Segmentation:14-19 somites, RNA in situ); (Hatching:Long-pec, RNA in situ); 1 more
- lrp4: (Hatching:Long-pec, RNA in situ) PMID:30327840; (Hatching:Long-pec, RNA in situ) PMID:33456573; 1 more
- lrp5: (Segmentation:20-25 somites, RNA in situ) PMID:26121341; (Hatching:Long-pec, RNA in situ) PMID:26121341; 3 more
- lrp8: (Segmentation:20-25 somites, RNA in situ) PMID:22364494; (Larval:Protruding-mouth, RNA in situ) PMID:22364494
- lrrc3: (Hatching:Long-pec, RNA in situ); (Segmentation:26+ somites, RNA in situ); 6 more
- lrrc4.1: (Pharyngula:Prim-15, RNA in situ); (Segmentation:20-25 somites, RNA in situ); 3 more
- lrrc4ba: (Hatching:Long-pec, RNA in situ); (Pharyngula:Prim-15, RNA in situ); 5 more
- lrrc4cb: (Hatching:Long-pec, RNA in situ); (Segmentation:20-25 somites, RNA in situ); 5 more
- lrrk2 (leucine-rich repeat kinase 2): (Hatching:Long-pec, immunohistochemistry) PMID:27265751
- lrrn1: (Segmentation:20-25 somites, RNA in situ); (Segmentation:26+ somites, RNA in situ); 4 more
- lrrn3a: (Segmentation:20-25 somites, RNA in situ); (Pharyngula:Prim-15, RNA in situ); 6 more
- lrrtm1: (Larval:Day 5, RNA in situ); (Pharyngula:High-pec, RNA in situ); 7 more
- lrrtm2 (leucine rich repeat transmembrane neuronal 2): (Segmentation:20-25 somites, RNA in situ); (Pharyngula:Prim-25, RNA in situ); 4 more
- lrrtm4l2: (Pharyngula:Prim-15, RNA in situ); (Pharyngula:High-pec, RNA in situ); 3 more
- lsm7 (LSM7 homolog, U6 small nuclear RNA and mRNA degradation associated): (Larval:Protruding-mouth, RNA in situ) PMID:35047835; (Larval:Day 5, RNA in situ) PMID:35047835
- lum: (Hatching:Long-pec, RNA in situ) PMID:20551313
- ly97.2: (Pharyngula:Prim-5, RNA in situ) PMID:30149151; (Hatching:Long-pec, RNA in situ) PMID:30149151
- lzts2a: (Pharyngula:Prim-5, RNA in situ) PMID:22057270
- m17: (Hatching:Long-pec, RNA in situ) PMID:18201692
- m6pr: (Pharyngula:Prim-25, RNA in situ) PMID:16411117; (Hatching:Long-pec, RNA in situ) PMID:16411117; 2 more
- mab21l1: (Hatching:Long-pec, RNA in situ) PMID:21061380; (Hatching:Long-pec, RNA in situ); 14 more
- mab21l2: (Segmentation:26+ somites, RNA in situ); (Pharyngula:Prim-5, RNA in situ) PMID:29601828; 13 more
- mad2l1: (Pharyngula:Prim-25, RNA in situ); (Pharyngula:High-pec, RNA in situ); 2 more
- mafaa: (Pharyngula:Prim-5, RNA in situ); (Pharyngula:Prim-25, RNA in situ); 5 more
- mafba: (Segmentation:14-19 somites, RNA in situ) PMID:23937294
- mafbb: (Pharyngula:Prim-15, RNA in situ); (Pharyngula:Prim-25, RNA in situ); 3 more
- mag: (Larval:Day 5, RNA in situ) PMID:34831364; (Hatching:Long-pec, RNA in situ); 3 more
- malat1: (Pharyngula:Prim-5, RNA in situ) PMID:30248354
- maoa: (Adult, RNA in situ) PMID:16917825
- map1lc3b: (Segmentation:14-19 somites, RNA in situ); (Segmentation:20-25 somites, RNA in situ); 2 more
- map3k4: (Pharyngula:Prim-15, RNA in situ); (Pharyngula:Prim-25, RNA in situ)
- mapk1: (Hatching:Long-pec, RNA in situ) PMID:16774848; (Pharyngula:Prim-5, RNA in situ) PMID:16774848
- mapk12a: (Pharyngula:Prim-5, RNA in situ) PMID:16774848
- mapk14a: (Pharyngula:High-pec, RNA in situ) PMID:16774848
- mapk15: (Pharyngula:Prim-5, RNA in situ) PMID:16774848; (Hatching:Long-pec, RNA in situ) PMID:16774848
- mapk3: (Pharyngula:Prim-5, RNA in situ) PMID:16774848; (Hatching:Long-pec, RNA in situ) PMID:16774848
- mapk4: (Hatching:Long-pec, RNA in situ) PMID:16774848; (Pharyngula:Prim-5, RNA in situ) PMID:16774848
- mapk6: (Hatching:Long-pec, RNA in situ) PMID:16774848; (Pharyngula:Prim-5, RNA in situ) PMID:16774848
